Disease: Diencephalic-Mesencephalic Junction Dysplasia Syndrome 2
Species: Rattus norvegicus
Database: Rat Genome Database disease ontology annotations
Identifier: DOID:9007719
Synonyms: DMJDS2; spastic tetraparesis, dystonia, developmental delay, and structural abnormalities of the basal ganglia
Parent terms: is a Diencephalic-Mesencephalic Junction Dysplasia Syndromes; is a Muscle Hypotonia; is a Developmental Disabilities
Evidence codes: ISO sequence orthology

Genes annotated directly (1):
- Gsx2 (GS homeobox 2): ISO from ClinVar; ISO from OMIM
